Organism: Caenorhabditis elegans
Source: Gene Ontology annotations
Aspect: biological process
Evidence codes: IDA direct assay

Genes annotated directly (1):
- lem-3 (Ankyrin repeat and LEM domain-containing protein 1 homolog): involved in, IDA PMID:29463814

GO term: cellular response to hydroxyurea
Any process that results in a change in state or activity of a cell (in terms of movement, secretion, enzyme production, gene expression, etc.) as a result of a hydroxyurea stimulus.
Identifier: GO:0072711
Synonyms: cellular response to HU
Parent terms: is a response to hydroxyurea; is a cellular response to nitrogen compound
